Organism: Xenopus laevis
Source: Xenbase phenotype annotations

Genes whose perturbation gives this phenotype (2):
- atp6v0c.L (ATPase, H+ transporting, lysosomal 16kDa, V0 subunit c L homeolog): mRNA injection PMID:21761475
- atp6v0c.S (ATPase, H+ transporting, lysosomal 16kDa, V0 subunit c S homeolog): mRNA injection PMID:21761475

Phenotype: abnormal inner ear morphology
Any unspecified morphological anomaly of the inner ear, such as, for example, abnormal shape or colour.
Identifier: XPO:0102168
Synonyms: abnormal morphology of inner ear
